Organism: Rattus norvegicus
Source: Rat Genome Database disease ontology annotations
Evidence codes: ISO sequence orthology

Genes annotated directly (1):
- Nme5 (NME/NM23 family member 5): ISO from OMIM; ISO from ClinVar PMID:25741868

Disease: primary ciliary dyskinesia 48
A primary ciliary dyskinesia characterized by recurrent upper and lower respiratory infections due to impaired ciliary movement and clearance, resulting from defects in the radial spokes and central pairs of microtubules in motile cilia that has material basis in homozygous mutation in the NME5 gene on chromosome 5q31. Situs abnormalities have not been reported.
Identifier: DOID:0070761
Synonyms: CILD48; primary ciliary dyskinesia-48 without situs inversus
Parent terms: is a autosomal recessive disease; is a primary ciliary dyskinesia
